microRNA set: mir-675
Organism: Rattus norvegicus
Source: miEAA, miRBase Family precursor

microRNAs (1):
- rno-mir-675
